Disease: osteopathia striata with cranial sclerosis
Species: Rattus norvegicus
Database: Alliance of Genome Resources disease annotations
Description: An osteosclerosis characterized by longitudinal striations of the metaphyses of the long bones, sclerosis of the craniofacial bones, macrocephaly, cleft palate and hearing loss in females and fetal or neonatal lethality in males that has material basis in mutation in the AMER1 gene on chromosome Xq11.
Identifier: DOID:0060886
Synonyms: AMER1-RELATED CONDITION; AMER1-RELATED DISORDERS; hyperostosis generalisata with striations; OSCS; osteopathia striata cranial sclerosis; Robinow-Unger syndrome
Parent terms: is a osteosclerosis
Evidence codes: IEA electronic annotation

Associated genes (1):
- Amer1 (APC membrane recruitment protein 1): implicated via orthology, IEA based on AMER1 (Hsa), Amer1 (Mmu)
